kainate selective glutamate receptor activity
Mus musculus, Gene Ontology annotations

An ionotropic glutamate receptor activity that exhibits fast gating by glutamate, acts by opening a cation channel permeable to sodium and potassium, and for which kainate is an agonist.

Identifier: GO:0015277
Parent terms: is a glutamate-gated receptor activity; is a potassium channel activity; is a ligand-gated sodium channel activity
Aspect: molecular function
Evidence codes: IBA biological aspect of ancestor; IDA direct assay; IEA electronic annotation; IGI genetic interaction; IMP mutant phenotype; ISO sequence orthology; ISS sequence or structural similarity

Genes annotated directly (6):
- Gria2 (glutamate receptor, ionotropic, AMPA2 (alpha 2)): enables, ISS; ISO
- Grik1 (glutamate receptor, ionotropic, kainate 1): enables, IGI with Grik2 (occurs in CNS neuron (sensu Vertebrata); occurs in accumbens nucleus) PMID:11985817; IMP (occurs in neuron; occurs in dorsal root ganglion) PMID:12223554; IDA (occurs in hippocampus CA1) PMID:15483117; IMP (occurs in interneuron; occurs in hippocampus CA3) PMID:15509753; 4 more
- Grik2 (glutamate receptor, ionotropic, kainate 2 (beta 2)): enables, IMP (occurs in GABAergic neuron; occurs in corpus striatum) PMID:10704492; IGI with Grik1 (occurs in CNS neuron (sensu Vertebrata); occurs in accumbens nucleus) PMID:11985817; IMP (occurs in CNS neuron (sensu Vertebrata); occurs in accumbens nucleus) PMID:11985817; IDA PMID:12151522; 13 more
- Grik3 (glutamate receptor, ionotropic, kainate 3): enables, IBA; IEA; ISO
- Grik4 (glutamate receptor, ionotropic, kainate 4): enables, IBA
- Grik5 (glutamate receptor, ionotropic, kainate 5 (gamma 2)): enables, IGI with Grik2 PMID:1310861; IBA; ISO; IEA
